sulfide oxidation
Gallus gallus, Gene Ontology annotations

The chemical reactions and pathways resulting in the conversion of sufide to sulfite or sulfate.

Identifier: GO:0019418
Synonyms: hydrogen sulfide catabolic process; sulphide oxidation
Parent terms: is a sulfur compound metabolic process
Aspect: biological process
Evidence codes: IEA electronic annotation

Genes annotated directly (1):
- SQOR (sulfide quinone oxidoreductase): involved in, IEA
